microRNA set: mir-384
Organism: Homo sapiens
Source: miEAA, miRBase Family precursor

microRNAs (1):
- hsa-mir-384
